Organism: Caenorhabditis elegans
Source: WormBase phenotype annotations

Genes whose perturbation gives this phenotype (1):
- ced-3 (Cell death protein 3 subunit p17): (allele) WBPaper00052970

Phenotype: sleep deprivation-induced brood size reduction suppressed
The reduction in brood size caused by sleep deprivation is suppressed, compared to controls.
Identifier: WBPhenotype:0002596
Parent terms: is a reduced brood size
